Organism: Homo sapiens
Source: Harmonizome dataset DisGeNET Gene-Phenotype Associations
Set type: phenotype
Association: gene-phenotype associations curated from genetic association studies
Measurement: genetic association by data aggregation from genome-wide association and other genetic association studies

Genes (7):
EGR1 ICAM1 KLF5 MMP7 PCNA PDGFD PDGFRB

Gene set: Intimal Proliferation
Link: https://www.disgenet.org/browser/0/1/0/C0334096
